Pseudohypoparathyroidism type 1C
Homo sapiens, Orphanet rare diseases and associated genes

Pseudohypoparathyroidism type 1c (PHP1c) is a rare type of pseudohypoparathyroidism (PHP) characterized by resistance to parathyroid hormone (PTH) and other hormones, which manifests with hypocalcemia, hyperphosphatemia and elevated PTH levels, a constellation of clinical features collectively termed Albright's hereditary osteodystrophy (AHO), but normal activity of the stimulatory protein G (Gs alpha).

Identifier: ORPHA:79444
Parent terms: is a Pseudohypoparathyroidism; is a Acromelic dysplasia; is a Syndromic obesity; is a Imprinting disorders; is a Pseudohypoparathyroidism with Albright hereditary osteodystrophy

Associated genes (1):
- GNAS (GNAS complex locus): disease-causing germline mutation(s)
